# meiotic sister chromatid cohesion, centromeric

Organism: Homo sapiens
Source: Gene Ontology annotations
Aspect: biological process
Evidence codes: IBA biological aspect of ancestor; IEA electronic annotation; ISS sequence or structural similarity

The cell cycle process in which centromeres of sister chromatids are joined during meiosis.

Genes annotated directly (1):
- MEIKIN (meiotic kinetochore factor): involved in, IEA; ISS; IBA

Genes annotated directly: involved in, IBA (4):
BUB1 BUB1B PPP2R1A PPP2R1B

Identifier: GO:0051754
Synonyms: centromeric meiotic sister chromatin cohesion; meiotic sister chromatid cohesion at centromere; sister chromatid cohesion at centromere at meiosis I
Parent terms: is a meiotic sister chromatid cohesion; is a centromeric sister chromatid cohesion
